Organism: Homo sapiens
Source: Alliance of Genome Resources disease annotations
Evidence codes: IAGP association of genotype and phenotype

Associated genes (1):
- CEACAM16 (CEA cell adhesion molecule 16, tectorial membrane component): implicated, IAGP

Disease: autosomal dominant nonsyndromic deafness 4B
An autosomal dominant nonsyndromic deafness that has material basis in mutation in the CEACAM16 gene on chromosome 19q13.
Identifier: DOID:0110574
Synonyms: autosomal dominant deafness 4B; autosomal dominant nonsyndromic hearing loss 4B; DFNA4B
Parent terms: is a autosomal dominant nonsyndromic deafness
